Organism: Homo sapiens
Source: Human Phenotype Ontology gene annotations

Genes with this phenotype in their diseases (1):
- RHOH (ras homolog family member H): epidermodysplasia verruciformis, susceptibility to, 4 (OMIM:618307, 2/2)

Phenotype: Increased exhausted T cell proportion
An abnormally elevated proportion of exhausted T cells (Tex) among circulating T cells. T cell exhaustion is a distinct differentiation state that can be distinguished from naive, effector, and memory T cells. Compared to effector (TE) and memory (TMEM) T cells, exhausted T cells (TEX) display impaired effector functions (e.g., rapid production of effector cytokines, cytotoxicity). TEX have limited proliferative potential, especially compared to some subsets of TMEM and naive T cells.
Identifier: HP:0031514
Parent terms: is a Abnormal exhausted T cell proportion
